# Ppp3cb

Organism: Rattus norvegicus
Source: miEAA, miRTarBase mature

microRNAs (1):
- rno-miR-499-5p
